Organism: Mus musculus
Source: MSigDB 2026.2.Mm, GO cellular component

Members (38):
- Aqr (aquarius)
- Bcas2 (BCAS2 pre-mRNA processing factor)
- Bud31 (BUD31 homolog)
- Ccdc12 (coiled-coil domain containing 12)
- Cdc40 (cell division cycle 40)
- Cdc5l (cell division cycle 5-like)
- Cdc5lrt8 (cell division cycle 5 like, retrotransposed 8)
- Cdc5lrt9 (cell division cycle 5 like, retrotransposed 9)
- Crnkl1 (crooked neck pre-mRNA splicing factor 1)
- Cwc15 (CWC15 spliceosome-associated protein)
- Cwf19l1 (CWF19 like cell cycle control factor 1)
- Cwf19l2 (CWF19 like cell cycle control factor 2)
- Dhx15 (DEAH-box helicase 15)
- Eftud2 (elongation factor Tu GTP binding domain containing 2)
- Gcfc2 (GC-rich sequence DNA binding factor 2)
- Isy1 (spliceosome associated protein)
- Plrg1 (pleiotropic regulator 1)
- Ppie (peptidylprolyl isomerase E (cyclophilin E))
- Ppil1 (peptidylprolyl isomerase (cyclophilin)-like 1)
- Prpf19 (pre-mRNA processing factor 19)
- Prpf8 (pre-mRNA processing factor 8)
- Rbm22 (RNA binding motif protein 22)
- Sde2 (SDE2 telomere maintenance homolog (S. pombe))
- Snrnp40 (small nuclear ribonucleoprotein 40 (U5))
- Snrpa1 (small nuclear ribonucleoprotein polypeptide A')
- Snrpb (small nuclear ribonucleoprotein B)
- Snrpb2 (U2 small nuclear ribonucleoprotein B)
- Snrpd1 (small nuclear ribonucleoprotein D1)
- Snrpd2 (small nuclear ribonucleoprotein D2)
- Snrpd3 (small nuclear ribonucleoprotein D3)
- Snrpe (small nuclear ribonucleoprotein E)
- Snrpf (small nuclear ribonucleoprotein polypeptide F)
- Snrpg (small nuclear ribonucleoprotein polypeptide G)
- Snw1 (SNW domain containing 1)
- Syf2 (SYF2 homolog, RNA splicing factor (S. cerevisiae))
- Tfip11 (tuftelin interacting protein 11)
- Xab2 (XPA binding protein 2)
- Yju2b (YJU2 splicing factor homolog B)

Set: GOCC_POST_MRNA_RELEASE_SPLICEOSOMAL_COMPLEX
post-mRNA release spliceosomal complex
Exact source: GO:0071014
